microRNA set: mRNA dihydrouridine synthase activity (GO:0106414)
Species: Homo sapiens
Database: miEAA, GO Annotations indirect mature

microRNAs (2):
hsa-miR-186-5p, hsa-miR-421
